Disease: Tonic-Clonic Epilepsy
Species: Homo sapiens
Database: DisGeNET, curated associations
UMLS: C0014549
Class: Disease or Syndrome

Associated genes (10):
- BCHE (butyrylcholinesterase): score 0.30; CTD; 1 papers
- BDNF (brain derived neurotrophic factor): score 0.30; CTD; 1 papers
- CYP2D6 (cytochrome P450 family 2 subfamily D member 6 (gene/pseudogene)): score 0.30; CTD; 1 papers
- HBEGF (heparin binding EGF like growth factor): score 0.30; CTD; 1 papers
- FGF2 (fibroblast growth factor 2): score 0.30; CTD; 1 papers
- NGF (nerve growth factor): score 0.30; CTD; 1 papers
- NTF3 (neurotrophin 3): score 0.30; CTD; 1 papers
- OXT (oxytocin/neurophysin I prepropeptide): score 0.30; CTD; 2 papers
- POMC (proopiomelanocortin): score 0.30; CTD; 1 papers
- NES (nestin): score 0.30; CTD; 1 papers
